Gene set: btla
Organism: Homo sapiens
Source: Harmonizome dataset GeneRIF Biological Term Annotations
Set type: biological term
Association: gene-biological term associations from literature-supported statements describing functions of genes
Measurement: association by literature curation
B and T lymphocyte associated. This gene encodes a member of the immunoglobulin superfamily. The encoded protein contains a single immunoglobulin (Ig) domain and is a receptor that relays inhibitory signals to suppress the immune response. Alternative splicing results in multiple transcript variants. Polymorphisms in this gene have been associated with an increased risk of rheumatoid arthritis. [provided by RefSeq, Aug 2011] (NCBI Entrez Gene Database, 151888)

Genes (4):
TNFRSF14 BTLA CD160 PDCD1
